GO term: endopeptidase regulator activity
Species: Bos taurus
Database: Gene Ontology annotations
Description: Binds to and modulates the activity of a peptidase, any enzyme that hydrolyzes nonterminal peptide bonds in polypeptides.
Identifier: GO:0061135
Parent terms: is a peptidase regulator activity
Child terms with annotated genes: endopeptidase inhibitor activity (195); endopeptidase activator activity (14)
Aspect: molecular function
Evidence codes: IEA electronic annotation

Genes annotated directly (1):
- ABCA2 (ATP binding cassette subfamily A member 2): enables, IEA

Further genes annotated to more specific terms (209):
A0A3Q1LTY4, A0A3Q1M4H9, A0A3Q1N535, A0AAA9S9L5, A0AAA9SJZ3, A0AAA9TXI6, A0AAA9TZ89, A2M, A2ML1, ADRM1, AGRN, AGT, AHSG, AMBP, APH1A, APH1B, APLP2, APP, BIRC6, C3, C4A, C4B, C5, C6, CAST,
CD109, CFI, COL28A1, COL6A3, COL7A1, CPAMD8, CRB2, CRIM1, CSN2, CST11, CST13, CST3, CST6, CST8, CSTA, CSTL1, E1BB19, F1MNL7, FETUB, FST, FSTL3, FSTL4, FSTL5, G3MX02, G3MYU8,
GAPDH, HRG, HTRA3, IGFBP7, IGFBPL1, ITIH1, ITIH2, ITIH3, ITIH4, ITIH5, KAZALD1, KNG1, LGMN, LOC100296105, LOC100337223, LOC101907579, LOC107131803, LOC112441507, LOC112442231, LOC112445470, LOC132342099, LOC132342103, LOC281376, LOC404051, LOC404061,
LOC404103, LOC505033, LOC511695, LOC512548, LOC512805, LOC514170, LOC519132, LOC522479, LOC528040, LOC617396, LOC617402, LOC617406, LOC618737, LOC777593, LOC786410, LTF, LXN, MANSC4, MARCOL, MGC133636, MIMS1, NAIP, NGF, NLRC4, NLRP1,
NRDC, OVOS2, P00974, P00975, P00976, P35478, PAPLN, PCSK1N, PSME1, PSME2, PSME3, PSMF1, PTI, PTTG1, PYCARD, PZP2, RARRES1, RECK, ROCK2, SERPINA1, SERPINA10, SERPINA11, SERPINA12, SERPINA14, SERPINA3,
SERPINA3-1, SERPINA3-2, SERPINA3-3, SERPINA3-6, SERPINA3-7, SERPINA3-8, SERPINA5, SERPINA6, SERPINA7, SERPINB1, SERPINB10, SERPINB12, SERPINB2, SERPINB4, SERPINB5, SERPINB6, SERPINB7, SERPINB8, SERPINB9, SERPINC1, SERPIND1, SERPINE1, SERPINE2, SERPINE3, SERPINF1,
SERPINF2, SERPING1, SERPINH1, SERPINI1, SERPINI2, SLCO1A2, SLCO1B2, SLCO1C1, SLCO2A1, SLCO2B1, SLCO3A1, SLCO4A1, SLCO4C1, SLCO5A1, SLCO6A1, SMOC1, SMOC2, SNCA, SORL1, SPARCL1, SPINK1, SPINK13, SPINK2B, SPINK4, SPINK5,
SPINK6, SPINK7, SPINK8, SPINK9, SPINLW1, SPINT1, SPINT2, SPINT3, SPINT4, SPOCK1, SPOCK2, TFPI, TFPI2, THBS1, TIMM50, TIMP1, TIMP2, TIMP3, TIMP4, TKDP1, TKDP2, TMEFF1, UCHL5, VSIR, WFDC10A,
WFDC10B, WFDC15B, WFDC18, WFDC2, WFDC3, WFDC5, WFDC8, WFIKKN1, WFIKKN2
